Organism: Bos taurus
Source: Gene Ontology annotations
Aspect: biological process
Evidence codes: IEA electronic annotation

Genes annotated directly (1):
- STAT3 (signal transducer and activator of transcription 3): involved in, IEA

GO term: negative regulation of primary miRNA processing
Any process that stops, prevents or reduces the frequency, rate or extent of primary microRNA processing.
Identifier: GO:2000635
Synonyms: negative regulation of pri-miRNA processing; negative regulation of primary microRNA processing
Parent terms: is a negative regulation of miRNA processing; is a regulation of primary miRNA processing
Regulates: negatively regulates primary miRNA processing
